Organism: Homo sapiens
Source: Enrichr library Rummagene transcription factors
Set type: gene sets mined from supplementary tables of open-access papers
Resource: https://rummagene.com/

Genes (198):
KRT1, ATF7, HNRNPA0, SFPQ, RPL7, RPL37AP8, ATF2, RPL31, RPL36, RPL17, HNRNPD, RPL6, RPS26P11, EMD, STRBP, LARP1, IPO7, RPL37A, BANF1, HNRNPM, HSP90AB3P, HNRNPA2B1, HSPA5, PPIB, SART1,
H1-2, LNX2, RPL7A, RRP1B, HSPA8, ILF3, LIN7C, HSPA1A, RPS24, RPS23, DHX30, RPL13, MIF, P3H1, MATR3, TUBB, TUBA1C, PABPC1, SSB, RPS26, PARP1, HNRNPH1, YBX1, RPL28, PTBP1,
NUCB2, RPL24, SSBP1, NUCLEOLIN, RPL32, SERBP1, HNRNPA3, EEF1A1P5, GRWD1, G3BP2, SET, NUFIP2, HNRNPAB, ALYREF, NOP2, HNRNPK, XRN2, CAPRIN1, ZC3HAV1, RPS19, RPA1, RPLP1, RPS15, TUBA1A, HNRNPF,
ACTB, RPL26L1, RPLP2, FMR1, EIF1AX, JUN, RPS3A, PPM1G, HNRNPR, MTDH, RBMX, THRAP3, PYM1, RPS4X, RPL8, ELAVL1, HNRNPA1, RPL26, DDX5, TJP2, FXR2, MPP7, RPL21, RPSA2, G3BP1,
CDC5L, RPS8, HNRNPA1L3, RPL18A, PWP1, RPS27A, C1QBP, DHX9, RPS28, RPL10A, TUBA1B, RPS14, DDX3X, TBL2, RPL35A, LRRC59, PCBP1, HSP90AB1, RPS10, RBBP7, RPL29, KRT10, RPS6, SRPK1, FXR1,
RPL15, TMPO, TJP1, DHX29, PUF60, RPS2, RPL18, RPS13, UPF1, RPS9, SNRPD2, RPLP0P6, ATXN2, HSPD1, RPL5, PRKDC, PABPC4, LUC7L2, FUBP3, LUC7L, DDX17, ZFR, MOV10, HSP90AA4P, HNRNPA1L2,
RPLP0, SYNCRIP, NPM1, IGF2BP1, NAP1L4, RPL3, RPS11, NACA, UBE2O, RPL27A, MAGI1, PABPC3, DDX21, RPS27, HSP90AA1, RPL23A, RPL30, HADHA, RPL11, RPSA, NONO, EIF1AY, IGF2BP3, RPL12, EEF1A1,
CSNK2B, NAP1L1, HNRNPU, RPL9, EEF1B2, FAM120A, RPS5, HSPA9, RPL38, COP1, RPL4, RPS7, CREB5, RPS3, RPL23, YBX3, DLG1, SETSIP, H1-10, RPL14, RPL19, KRT9, XRCC5

Gene set: PMC4336944-srep08530-s3.xls-1 Halo-JUN FDR 0 01-Unnamed 0 JUN
Study: PMC4336944
